Organism: Rattus norvegicus
Source: Gene Ontology annotations
Aspect: molecular function
Evidence codes: IBA biological aspect of ancestor; IDA direct assay; IEA electronic annotation; ISO sequence orthology; ISS sequence or structural similarity

Genes annotated directly (2):
- Ppip5k1 (diphosphoinositol pentakisphosphate kinase 1): enables, IDA PMID:17702752; ISS; IBA; IEA; 1 more
- Ppip5k2 (diphosphoinositol pentakisphosphate kinase 2): enables, IEA; ISO

GO term: 5-diphosphoinositol pentakisphosphate 1-kinase activity
Catalysis of the reaction: ATP + 1D-myo-inositol 5-diphosphate pentakisphosphate = ADP + 1D-myo-inositol bisdiphosphate tetrakisphosphate.
Identifier: GO:0033857
Parent terms: is a diphosphoinositol pentakisphosphate kinase activity
